Organism: Homo sapiens
Source: miEAA, miRTarBase mature

microRNAs (34):
- hsa-miR-548c-3p
- hsa-miR-548aq-5p
- hsa-miR-559
- hsa-miR-548ad-5p
- hsa-miR-548j-5p
- hsa-miR-8054
- hsa-miR-548av-5p
- hsa-miR-548ap-5p
- hsa-miR-548k
- hsa-miR-548d-5p
- hsa-miR-3156-5p
- hsa-miR-548a-5p
- hsa-miR-548as-5p
- hsa-let-7b-5p
- hsa-miR-548au-5p
- hsa-miR-548ak
- hsa-miR-7161-3p
- hsa-miR-548ae-5p
- hsa-miR-548ar-5p
- hsa-miR-5590-3p
- hsa-miR-548ay-5p
- hsa-miR-548l
- hsa-miR-548b-5p
- hsa-miR-548c-5p
- hsa-miR-548y
- hsa-miR-548bb-5p
- hsa-miR-548i
- hsa-miR-548h-5p
- hsa-miR-548am-5p
- hsa-miR-548w
- hsa-miR-216a-5p
- hsa-miR-548o-5p
- hsa-miR-548ab
- hsa-miR-142-5p

microRNA set: SDAD1
